# mucositis

Organism: Danio rerio
Source: Alliance of Genome Resources disease annotations
Evidence codes: IEA electronic annotation

A gastrointestinal system disease that is characterized by painful inflammation and ulceration of the mucous membranes lining the digestive tract.

Associated genes (9):
- ulk1a (unc-51 like autophagy activating kinase 1a): implicated via orthology, IEA based on Ulk1 (Rno)
- muc2.1 (mucin 2.1): marker via orthology, IEA based on Muc2 (Rno)
- pcna (proliferating cell nuclear antigen): marker via orthology, IEA based on Pcna (Rno)
- nos2b (nitric oxide synthase 2b, inducible): marker via orthology, IEA based on Nos2 (Rno)
- gstt1b (glutathione S-transferase theta 1b): implicated via orthology, IEA based on GSTT1 (Hsa)
- nos2a (nitric oxide synthase 2a, inducible): marker via orthology, IEA based on Nos2 (Rno)
- gstt1a (glutathione S-transferase theta 1a): implicated via orthology, IEA based on GSTT1 (Hsa)
- il1b (interleukin 1, beta): implicated via orthology, IEA based on Il1b (Rno)
- mki67 (marker of proliferation Ki-67): marker via orthology, IEA based on Mki67 (Rno)

Identifier: DOID:0080178
Synonyms: mucositides
Parent terms: is a gastroenteritis; is a mouth disease
